Gene set: TG(14:1(9Z)/15:0/20:2n6)
Species: Homo sapiens
Database: Harmonizome dataset HMDB Metabolites of Enzymes
Link: http://www.hmdb.ca/metabolites/HMDB47757
Set type: metabolite
Association: protein-metabolite associations by manual literature curation
Measurement: association by literature curation

Genes (34):
APOA1, APOA4, APOA5, APOB, APOC3, APOE, CD36, CEL, CES1, CETP, CPT1A, CPT1B, CPT2, DGAT1, DGAT2, LIPA, LIPC, LIPE, LIPF, LIPG, LPL, MGLL, MOGAT1, MOGAT2, MOGAT3,
MTTP, P4HB, PLB1, PNLIP, PNLIPRP1, PNLIPRP2, PNPLA3, PNPLA4, SLC27A1
